# spinal cord ventral commissure morphogenesis

Organism: Homo sapiens
Source: Gene Ontology annotations
Aspect: biological process
Evidence codes: ISS sequence or structural similarity

The process in which the anatomical structures of the spinal cord ventral commissure are generated and organized.

Genes annotated directly (1):
- GLI2 (GLI family zinc finger 2): involved in, ISS

Identifier: GO:0021965
Parent terms: is a central nervous system projection neuron axonogenesis; part of spinal cord development
